Organism: Homo sapiens
Source: miEAA, miRTarBase mature

microRNAs (22):
- hsa-miR-612
- hsa-miR-520h
- hsa-miR-615-3p
- hsa-miR-939-3p
- hsa-miR-196a-3p
- hsa-miR-3187-5p
- hsa-miR-1285-3p
- hsa-miR-4640-3p
- hsa-miR-661
- hsa-let-7b-5p
- hsa-miR-6859-3p
- hsa-miR-520g-3p
- hsa-miR-3609
- hsa-miR-548ah-5p
- hsa-miR-3065-5p
- hsa-miR-92a-3p
- hsa-miR-6849-3p
- hsa-miR-6860
- hsa-miR-375-3p
- hsa-miR-769-5p
- hsa-miR-5189-5p
- hsa-miR-4786-5p

microRNA set: ZC3HAV1
